lobula tangential neuron LT6
Drosophila melanogaster, Alliance of Genome Resources curated wild-type expression

A lobula tangential neuron with a thick projection that branches extensively immediately after entering the proximal side of the lobula. Each branch extends across the lobula, with some bifurcating, before all form terminal arbors that collectively cover the length of lobula layers 2 to 6. Terminals are of mixed morphology. It is a GABAergic neuron.

Identifier: FBbt:00003865
Synonyms: lobular tangential neuron LT6; LT6
Parent terms: is a lobula tangential neuron; is a adult GABAergic neuron

Genes expressed here (2):
- ChAT (Choline acetyltransferase): (adult stage, in situ reporter) PMID:21120933
- VGlut (Vesicular glutamate transporter): (adult stage, in situ reporter) PMID:21573163
